KE39 STOMACH
Homo sapiens, Enrichr library Cancer Cell Line Encyclopedia

Set type: genes highly expressed in a cancer cell line relative to other lines
Resource: https://portals.broadinstitute.org/ccle/home

Genes (140):
ACSS1, ACTL8, ADAM30, ADAM3A, ADH1C, ADH6, AGBL3, AGR3, AOC1, APCDD1, ATG4B, AXIN2, BMP4, BOD1L2, BPESC1, BPIFB1, C11orf21, C13ORF41, C2CD5, C9orf152, CAPN5, CCDC170, CCK, CHRM5, CLDN2,
CLRN3, CMAS, COLCA1, COLGALT2, CRLS1, CTAGE11P, CTSE, CXCL5, DGCR5, DNAI7, EDAR, ELF5, ETFRF1, ETNK1, F5, FAM182B, FAM3B, FGF20, FGL2, FREM2, FUT2, FUT9, GATA5, GGT6, GPR17,
GPX5, H2AC15, H2BC13, HABP4, HNF4G, HPN, HS3ST5, IL10, KANSL1L, KCNA7, KCNE3, KCNJ2, KITLG, KRAS, LGR5, LINC00309, LINC00486, LOC100128893, LOC100505659, LOC100505832, LOC100505877, LOC100505903, LOC100506368, LOC100506557, LOC100507364,
LOC100507425, LOC200772, LOC728743, LYZ, MFSD2A, MMP7, MYH4, NDUFA10, NKD1, NMNAT3, NOTUM, NR1I3, NTN3, ODAM, OR2W1, OR3A3, PCDH7, PGC, PLA2G2A, PLA2G2E, POU2AF3, PRF1, PRSS1, PYDC1, RAPGEF4,
RASL11B, RBM12B-AS1, REG1A, REG3G, RNF183, SCUBE1, SERPINA3, SERPINA4, SGK2, SHANK2-AS3, SIRT4, SLC19A4P, SLC22A11, SLC23A2, SLC2A8, SLC6A14, SLC6A5, SMIM2-AS1, SNCAIP, SOX5, SP5, SPEF1, SPINK1, SULT1B1, SULT1C2,
SULT1E1, SYNGAP1, TBX4, TBXAS1, TMPRSS5, TPPP3, TSPAN32, TTPA, UGT1A6, VSIG2, WDR93, WNT1, ZBTB7C, ZNF154, ZNRF3
